Organism: Xenopus tropicalis
Source: Alliance of Genome Resources disease annotations
Evidence codes: IEA electronic annotation

Associated genes (1):
- cpa6 (carboxypeptidase A6): implicated via orthology, IEA based on CPA6 (Hsa)

Disease: familial temporal lobe epilepsy 5
A temporal lobe epilepsy that has material basis in heterozygous mutation in the CPA6 gene on chromosome 8q13.
Identifier: DOID:0060752
Synonyms: ETL5
Parent terms: is a autosomal dominant disease; is a autosomal recessive disease; is a temporal lobe epilepsy
